microRNA set: regulation of T cell mediated immune response to tumor cell
Species: Homo sapiens
Database: miEAA, miRPathDB GO Biological process mature

microRNAs (1):
hsa-miR-125b-5p
